# GABA biosynthetic process

Organism: Mus musculus
Source: Gene Ontology annotations
Aspect: biological process
Evidence codes: IBA biological aspect of ancestor; IMP mutant phenotype; ISO sequence orthology

The chemical reactions and pathways resulting in the formation of gamma-aminobutyric acid (GABA, 4-aminobutyrate), an amino acid which acts as a neurotransmitter in some organisms.

Genes annotated directly (4):
- Gad2 (glutamic acid decarboxylase 2): involved in, IBA; ISO
- Gabrb3 (GABRB3, gamma-aminobutyric acid type A receptor subunit beta 3): acts upstream of or within, IMP (part of angiogenesis; part of neuron migration; part of vasculature development; part of telencephalon development; part of adult behavior) PMID:29086765
- Abat (4-aminobutyrate aminotransferase): involved in, ISO
- Gad1 (glutamate decarboxylase 1): involved in, IMP PMID:9177246; IBA; ISO

Identifier: GO:0009449
Synonyms: 4-aminobutanoate biosynthesis; 4-aminobutanoate biosynthetic process; 4-aminobutyrate biosynthesis; 4-aminobutyrate biosynthetic process; GABA biosynthesis; gamma-aminobutyric acid anabolism
Parent terms: is a amino acid biosynthetic process; is a non-proteinogenic amino acid biosynthetic process
